Organism: Saccharomyces cerevisiae S288C
Source: Gene Ontology annotations
Aspect: molecular function
Evidence codes: IBA biological aspect of ancestor; IEA electronic annotation

Genes annotated directly (2):
- ARD1 (peptide alpha-N-acetyltransferase complex A subunit ARD1): enables, IEA
- YIR042C (uncharacterized protein): enables, IBA

GO term: protein-N-terminal-alanine acetyltransferase activity
Catalysis of the reaction: acetyl-CoA + N-terminal L-alanyl-[protein] = CoA + H+ + N-terminal N(alpha)-acetyl-L-alanyl-[protein].
Identifier: GO:0008999
Synonyms: peptide-alanine-alpha-N-acetyltransferase activity
Parent terms: is a protein-N-terminal amino-acid acetyltransferase activity
